HMMR
Homo sapiens, Harmonizome dataset MSigDB Cancer Gene Co-expression Modules

hyaluronan-mediated motility receptor (RHAMM). The protein encoded by this gene is involved in cell motility. It is expressed in breast tissue and together with other proteins, it forms a complex with BRCA1 and BRCA2, thus is potentially associated with higher risk of breast cancer. Alternatively spliced transcript variants encoding different isoforms have been noted for this gene. [provided by RefSeq, Dec 2008] (NCBI Entrez Gene Database, 3161)

Link: http://www.broadinstitute.org/gsea/msigdb/cards/GNF2_HMMR
Set type: co-expressed gene
Association: gene-gene associations by co-expression of genes across collections of microarray samples
Measurement: gene expression by microarray or RNA-seq

Genes (47):
- ESPL1 (extra spindle pole bodies like 1, separase)
- BUB1B (BUB1 mitotic checkpoint serine/threonine kinase B)
- RRM1 (ribonucleotide reductase catalytic subunit M1)
- UBE2C (ubiquitin conjugating enzyme E2 C)
- FEN1 (flap structure-specific endonuclease 1)
- RRM2 (ribonucleotide reductase regulatory subunit M2)
- PCNA (proliferating cell nuclear antigen)
- MKI67 (marker of proliferation Ki-67)
- CENPF (centromere protein F)
- ZWINT (ZW10 interacting kinetochore protein)
- MELK (maternal embryonic leucine zipper kinase)
- CDK1 (cyclin dependent kinase 1)
- TTK (TTK protein kinase)
- NDC80 (NDC80 kinetochore complex component)
- CCNB2 (cyclin B2)
- BIRC5 (baculoviral IAP repeat containing 5)
- PLK4 (polo like kinase 4)
- CCNA2 (cyclin A2)
- SMC2 (structural maintenance of chromosomes 2)
- KIF20A (kinesin family member 20A)
- KIF11 (kinesin family member 11)
- AURKB (aurora kinase B)
- E2F8 (E2F transcription factor 8)
- CKS2 (CDC28 protein kinase regulatory subunit 2)
- MCM4 (minichromosome maintenance complex component 4)
- FOXM1 (forkhead box M1)
- RFC3 (replication factor C subunit 3)
- CDC20 (cell division cycle 20)
- DLGAP5 (DLG associated protein 5)
- HMMR (hyaluronan mediated motility receptor)
- MCM2 (minichromosome maintenance complex component 2)
- NUSAP1 (nucleolar and spindle associated protein 1)
- SMC4 (structural maintenance of chromosomes 4)
- CDCA8 (cell division cycle associated 8)
- GINS2 (GINS complex subunit 2)
- BUB1 (BUB1 mitotic checkpoint serine/threonine kinase)
- PRC1 (protein regulator of cytokinesis 1)
- ASPM (assembly factor for spindle microtubules)
- GMNN (geminin DNA replication inhibitor)
- CDCA3 (cell division cycle associated 3)
- KIF18B (kinesin family member 18B)
- CENPE (centromere protein E)
- SHCBP1 (SHC binding and spindle associated 1)
- TOP2A (DNA topoisomerase II alpha)
- AURKA (aurora kinase A)
- PLK1 (polo like kinase 1)
- TYMS (thymidylate synthetase)
